# Luscan-Lumish syndrome

Organism: Homo sapiens
Source: Orphanet rare diseases and associated genes

A rare genetic multiple congenital anomalies/dysmorphic syndrome characterized by a variable phenotype including macrocephaly, postnatal overgrowth, advanced carpal ossification, obesity, speech delay, intellectual disability, autism spectrum disorders, and behavioral difficulties with aggressive outbursts, and variable facial dysmorphism. Seizures, structural abnormalities of the brain, as well as a variety of other manifestations such as recurrent otitis media, joint hypermobility, hirsutism, or naevi have also been reported.

Associated genes (1):
- SETD2 (SET domain containing 2, histone lysine methyltransferase): disease-causing germline mutation(s), PMID:22495309

Identifier: ORPHA:597738
Parent terms: is a Overgrowth or tall stature syndrome with skeletal involvement; is a Overgrowth syndrome; is a Multiple congenital anomalies/dysmorphic syndrome-intellectual disability; is a Genetic multiple congenital anomalies/dysmorphic syndrome-intellectual disability
